# Descending Vasa Recta Endothelial Cell (id:165)

Organism: Homo sapiens
Source: Enrichr library HuBMAP ASCT plus B augmented w RNAseq Coexpression
Set type: marker genes of a cell type
Resource: https://hubmapconsortium.github.io/ccf-asct-reporter/

Genes (100):
- EGFR (epidermal growth factor receptor)
- AMOTL2 (angiomotin like 2)
- PLAT (plasminogen activator, tissue type)
- YAP1 (Yes1 associated transcriptional regulator)
- EVA1A (eva-1 homolog A, regulator of programmed cell death)
- COL12A1 (collagen type XII alpha 1 chain)
- TPM1 (tropomyosin 1)
- RASSF8 (Ras association domain family member 8)
- PPP1R3C (protein phosphatase 1 regulatory subunit 3C)
- SCARA3 (scavenger receptor class A member 3)
- FRMD6 (FERM domain containing 6)
- ASPH (aspartate beta-hydroxylase)
- EHD2 (EH domain containing 2)
- RND3 (Rho family GTPase 3)
- SMARCA1 (SNF2 related chromatin remodeling ATPase 1)
- FAM114A1 (family with sequence similarity 114 member A1)
- PLSCR4 (phospholipid scramblase 4)
- CRIM1 (cysteine rich transmembrane BMP regulator 1)
- UACA (uveal autoantigen with coiled-coil domains and ankyrin repeats)
- PHLDB1 (pleckstrin homology like domain family B member 1)
- BGN (biglycan)
- SERPINE1 (serpin family E member 1)
- AXL (AXL receptor tyrosine kinase)
- TJP1 (tight junction protein 1)
- ADGRL4 (adhesion G protein-coupled receptor L4)
- CD59 (CD59 molecule (CD59 blood group))
- OSMR (oncostatin M receptor)
- ITGBL1 (integrin subunit beta like 1)
- NTN4 (netrin 4)
- SNAI2 (snail family transcriptional repressor 2)
- CCDC80 (coiled-coil domain containing 80)
- P4HA2 (prolyl 4-hydroxylase subunit alpha 2)
- PLOD2 (procollagen-lysine,2-oxoglutarate 5-dioxygenase 2)
- POSTN (periostin)
- COL5A2 (collagen type V alpha 2 chain)
- BICC1 (BicC family RNA binding protein 1)
- PAPPA (pappalysin 1)
- PARD3B (par-3 family cell polarity regulator beta)
- NNMT (nicotinamide N-methyltransferase)
- FAT4 (FAT atypical cadherin 4)
- HSPG2 (heparan sulfate proteoglycan 2)
- EFEMP1 (EGF-like fibulin extracellular matrix protein 1)
- CDH11 (cadherin 11)
- SRPX (sushi repeat containing protein X-linked)
- CAV1 (caveolin 1)
- FBN1 (fibrillin 1)
- HTRA1 (HtrA serine peptidase 1)
- SH3D19 (SH3 domain containing 19)
- NCKAP1 (NCK associated protein 1)
- CHST3 (carbohydrate sulfotransferase 3)
- ADAMTSL1 (ADAMTS like 1)
- VEGFC (vascular endothelial growth factor C)
- PLS3 (plastin 3)
- SRPX2 (sushi repeat containing protein X-linked 2)
- COL16A1 (collagen type XVI alpha 1 chain)
- LAMB1 (laminin subunit beta 1)
- GJA1 (gap junction protein alpha 1)
- GNG12 (G protein subunit gamma 12)
- SERPINE2 (serpin family E member 2)
- MPDZ (multiple PDZ domain crumbs cell polarity complex component)
- LAMA4 (laminin subunit alpha 4)
- FN1 (fibronectin 1)
- ARSJ (arylsulfatase family member J)
- COL4A2 (collagen type IV alpha 2 chain)
- PTPN21 (protein tyrosine phosphatase non-receptor type 21)
- RAI14 (retinoic acid induced 14)
- S100A16 (S100 calcium binding protein A16)
- AFAP1L1 (actin filament associated protein 1 like 1)
- GPX8 (glutathione peroxidase 8 (putative))
- FERMT2 (FERM domain containing kindlin 2)
- DKK3 (dickkopf Wnt signaling pathway inhibitor 3)
- PTPN14 (protein tyrosine phosphatase non-receptor type 14)
- DDR2 (discoidin domain receptor tyrosine kinase 2)
- PALLD (palladin, cytoskeletal associated protein)
- LRIG3 (leucine rich repeats and immunoglobulin like domains 3)
- COL4A1 (collagen type IV alpha 1 chain)
- TEAD1 (TEA domain transcription factor 1)
- ANTXR1 (ANTXR cell adhesion molecule 1)
- TGFB2 (transforming growth factor beta 2)
- SYDE1 (synapse defective Rho GTPase activating protein 1)
- PHLDB2 (pleckstrin homology like domain family B member 2)
- CALD1 (caldesmon 1)
- ARHGAP29 (Rho GTPase activating protein 29)
- PPFIBP1 (PPFIB scaffold protein 1)
- DCBLD2 (discoidin, CUB and LCCL domain containing 2)
- CAV2 (caveolin 2)
- LIFR (LIF receptor subunit alpha)
- FKBP9 (FKBP prolyl isomerase 9)
- PARVA (parvin alpha)
- SYNC (syncoilin, intermediate filament protein)
- NAV2 (neuron navigator 2)
- WWTR1 (WW domain containing transcription regulator 1)
- FAP (fibroblast activation protein alpha)
- AOX1 (aldehyde oxidase 1)
- LOX (lysyl oxidase)
- FSTL1 (follistatin like 1)
- ADAMTS6 (ADAM metallopeptidase with thrombospondin type 1 motif 6)
- TM4SF1 (transmembrane 4 L six family member 1)
- PALMD (palmdelphin)
- CNN3 (calponin 3)
